# Familial hypocalciuric hypercalcemia type 1 ORPHA:93372

Organism: Homo sapiens
Source: Enrichr library Orphanet Augmented 2021
Set type: genes associated with a disease
Resource: http://www.orphadata.org/

Genes (101):
PPY CFTR NR1H4 F11 UNC5CL CRYBA2 GSTA1 MT1H SLC34A1 BNIP5 TMEM72 UMOD PLA1A DDC A1CF GCGR CASR HNF1A NHERF4 RFX6 CELA3A SLC2A2 SYCN REG1CP GC
INS REG1B NPHS2 SLC17A1 NR1I2 GBA3 SST FCAMR ENAM GCG KCNK16 GPR142 NR0B2 CPA1 G6PC2 PRODH2 UGT2A3 TMEM176B SLC17A4 SPINK1 TM4SF5 TMEM174 C3orf85 PNLIP PLA2G1B
KL TMEM176A TTR PDX1 HEPACAM2 REG3G UCN3 CRP TINAG SCGN USH1C PNLIPRP2 SERPINA4 NPC1L1 AGXT2 SLC39A5 GPR148 SLC17A3 UGT2B7 SMIM24 TMEM82 GPR119 SLC13A2 PKHD1 SLC22A12
HNF4A SLC3A1 ALDOB RNF186 MFSD6L UBD SCTR ACY3 MUC13 TM4SF4 PAH HGD SLC6A19 CFC1 AOC1 TNFSF11 HABP2 REG3A CLRN3 CCDC198 GSTA2 REG1A FXYD2 VIL1 TRPC7
HNF1B
